ATP5MC3 (Homo sapiens): relations recorded in curated interaction databases

ATP5MC3 interacts with ABHD16A (BIND/IntAct/BioGRID/HPRD) [PMID 14667819]; ATP5F1B (IntAct/BioGRID) [PMID 28514442, 33961781]; ATP5F1D (IntAct/BioGRID) [PMID 28514442, 33961781]; ATP5IF1 (BioGRID) [PMID 33961781]; COL20A1 (IntAct/BioGRID) [PMID 28514442, 33961781]; DGCR2 (BioGRID) [PMID 33961781]; ESR2 (BioGRID) [PMID 29509190]; FAM241A (BioGRID) [PMID 33961781]; GHDC (IntAct/BioGRID) [PMID 28514442, 33961781]; GLP1R (BioGRID) [PMID 28597972]; GOLGA4 (IntAct/BioGRID) [PMID 28514442]; HNF4A (BIND) [PMID 14988562]; MEP1B (IntAct) [PMID 27180358]; MOV10 (BioGRID) [PMID 22658674]; MTNR1A (BioGRID) [PMID 26514267]; NXF1 (BioGRID) [PMID 22658674]; PROM1 (IntAct) [PMID 23084749]; RIGI (BioGRID) [PMID 32513696]; TAF1 (BIND) [PMID 12808131]; TMEM31 (BioGRID) [PMID 32296183, 33961781]; VKORC1 (BioGRID) [PMID 21103663].
ATP5MC3 is in a complex with ATP5F1A (IntAct) [PMID 14681455, 25938092, 26297831]; ATP5F1B (IntAct) [PMID 14681455, 25938092, 26297831]; ATP5F1C (IntAct) [PMID 14681455, 25938092, 26297831]; ATP5F1D (IntAct) [PMID 14681455, 25938092, 26297831]; ATP5F1E (IntAct) [PMID 14681455, 25938092, 26297831]; ATP5F1EP2 (IntAct) [PMID 14681455, 25938092, 26297831]; ATP5MC1 (IntAct) [PMID 14681455, 25938092, 26297831]; ATP5MC2 (IntAct) [PMID 14681455, 25938092, 26297831]; ATP5ME (IntAct) [PMID 14681455, 25938092, 26297831]; ATP5MF (IntAct) [PMID 14681455, 25938092, 26297831]; ATP5MG (IntAct) [PMID 14681455, 25938092, 26297831]; ATP5MGL (IntAct) [PMID 14681455, 25938092, 26297831]; ATP5MJ (IntAct) [PMID 14681455, 25938092, 26297831]; ATP5MK (IntAct) [PMID 14681455, 25938092, 26297831]; ATP5PB (IntAct) [PMID 14681455, 25938092, 26297831]; ATP5PD (IntAct) [PMID 14681455, 25938092, 26297831]; ATP5PF (IntAct) [PMID 14681455, 25938092, 26297831]; ATP5PO (IntAct) [PMID 14681455, 25938092, 26297831]; MT-ATP6 (IntAct) [PMID 14681455, 25938092, 26297831]; MT-ATP8 (IntAct) [PMID 14681455, 25938092, 26297831].